Organism: Homo sapiens
Source: ChIP-Atlas target genes
Method: ChIP-seq peaks within 1 kb of the transcription start site, averaged over public experiments; at most 1,000 genes are listed

Genes ranked by mean peak score (1000):
RAD51AP2 KDM4A STK17A DNAJC25-GNG10 DNAJC25 CSRNP2 MYLIP FAM53C CDC25C EGLN3 SDC4 ANO10 ABHD5 JPT1 PSMD8 NXF1 DKK1 TTPAL HEATR5A GPN1 CCDC121 INTS5 MTHFD2 PARP2 P4HA1
PITRM1 POLR2C SRSF7 FGFR1 SYPL1 HES6 TATDN1 NDUFB9 DESI2 VAMP1 UBE2S TMX1 TERF1 RELT DYNLL2 BOLA3 C2orf42 NOL10 KATNBL1 UBE2D1 TRIM25 SCFD1 GLCE PGBD4 EMC7
TEX9 NCBP3 CNNM4 SEC62 DENR CLU LDHA TMEM182 SLC67A2 UBA2 RBM34 TGOLN2 PTMS GOSR2 SOCS1 MTFMT DNAJB1 SMG5 HSPA1B RNF19B WDR35 EIF4A3 MESD STK38L USP47
BTG2 YAE1 SPTAN1 NDUFAF6 ISCU VMA12 POLDIP2 EIF2D SMOX POLR1F SLC7A5 ZDHHC4 ZNF770 TAF8 KLHL12 TAF4 TARS3 BLTP3B MSRB2 POR DMWD ACTR3B H3-3B NAGK CA12
ZNF23 SLTM PPP1R12C LMTK2 SDCBP TBC1D31 SACK1D PCK2 NRL NFKBIZ ACTN4 SGF29 COMMD1 SPRING1 RNFT2 THUMPD2 TMED9 MTRFR KIF5B VASN BTBD1 UBP1 LRCH4 FBXO24 SRA1
SELENOT RNF135 SLC25A4 LYNX1-SLURP2 LYNX1 TAF15 TRIP4 ARL15 B4GALT3 PLGRKT SRSF6 MPI C5orf24 MRPS35 GPI DENND10 BAMBI IMPDH2 DPY30 CEP120 PIM1 LYRM9 TOMM5 SEPTIN9 ALG1
HNRNPAB EML4 ORC5 POLR3D MKNK2 EFR3A GLS MKRN2 SDCBP2 OPN3 CHML POLR2D C19orf12 GRB2 IDS YIPF6 TUBGCP5 ELF3 SLC38A2 GPAM SLC1A5 NABP1 COQ9 CIAPIN1 RPLP1
ATP5F1E AVPI1 B4GALT7 SELENOW MRPL21 IGHMBP2 EFCAB13 CDC37L1 PEPD TEFM ARL4D CTSB NGLY1 EEF1AKMT4-ECE2 EEF1AKMT4 ALG3 SPIDR EXT1 DNAJC10 TOB1 NET1 GPHRB COX10 CALM1 BTBD10
STOM PTDSS1 MTERF3 FAM219B C8orf33 PNP PTPRA PLK2 PELI1 GTF2A1 MLXIP SAXO1 RRAGA MAT2A GEM SLC30A6 INTS13 FGFR1OP2 XRN2 ZNF546 FAM234A TMEM71 PHF20L1 OIP5 NUSAP1
SMURF2 SIL1 DNAJC9 TMSB10 KIZ YLPM1 ATP5F1B NBPF1 TFRC RASA1 CEBPA TRA2B PPP1R21 TPCN1 DRC10 TSEN15 BPGM KAT2A GPHRA SPPL2A TIMCC RPL12 LRSAM1 NDUFA12 MRPL53
UGP2 RPS19 TRIP11 ACSL3 TAF12 KLHL11 ADPGK FBXW4 FAM107B AKAP13 ATMIN SNRNP70 HEXB ADCK5 PRDM4 GNPTAB RPLP0 PUS7 NSMCE3 KLF5 GOLGB1 TRAF6 RAG1 IGSF8 INTS15
ANKFY1 NHERF1 TM2D1 KANSL2 HIF1AN SHB WASHC4 SLC25A33 PSME3 XPC SPINDOC LSM3 YKT6 POFUT1 PLAGL2 ALG6 POMZP3 CYCS EPHX1 LUC7L COPRS NCEH1 BLTP2 LIMA1 UBE2V2
PSMD5 CABYR RPS12 DERA AFF1 MTCH2 KANSL3 FUS CST3 RHBDD2 SPRYD3 ATP6V1B2 LSM14A PFKFB3 PSME4 ACYP2 TTC23 LRRC28 ARL6IP1 TIMM50 RABIF FBXW2 CCDC171 ERRFI1 POLG
TTC17 TJP1 PIGF CRIPT POLE4 MRM3 GLOD4 GARRE1 RAB9A CPSF6 FN1 IPO9 TMEM120B SIRT1 CMTM7 ATG7 TMSB4X SYNM TM9SF3 MBOAT2 ZNF425 ZNF398 H2AZ2 CCNL1 SERPINB9
GSTK1 HAS3 MAPK8IP3 TRAP1 SPRYD4 YWHAH COPS7B TRNP1 KITLG PDCD2L FSCN1 DGKD TFPI2 TRIAP1 SERPINE2 RLIG1 BCL7C TMOD3 RBM25 ARFGEF2 RAB11FIP1 TRIM28 COPS8 SKP1 SERINC5
RETSAT PIK3R3 PAQR3 GOLPH3 CLTA RABEP1 LFNG AGO1 UMPS GADD45A UBXN2B TUFT1 XPR1 TMEM170A HAPSTR1 ARF3 GNAI2 SLC20A1 ENTPD5 BBOF1 LBH TEX261 NCOA3 ZFAND5 ANGEL1
ERN1 FOCAD TMX4 SFT2D3 TM2D3 MICALL2 RNF34 RHOB TRAF4 HECTD4 UGDH NFYB SRSF2 MFSD11 CCDC97 RIOX1 PYGB EPHX2 PRPF4 H1-10 CDC26 ATP6V0A2 AARS2 PRPSAP1 PTPN18
MSANTD2 MACROH2A1 SNAPC5 KRCC1 IER5 KDM3A TANGO6 TP53RK TSPAN10 NPLOC4 DDHD1 WDR11 SLC30A5 COPS6 MGRN1 KDM4B RSAD1 ZNF18 TSPYL2 SDHAF3 THOC3 RAB22A PDCD5 TIGAR OGFRL1
TAF1B KMT5B OAT RNF141 PSMD14 RND1 BTG1 ZSWIM7 TTC19 ADPRS NR4A1 CSKMT C11orf98 ZNG1E KRABD2 ARIH1 HSP90AA1 ETFA KLHL7 ASH1L ZSWIM6 SPECC1L TECPR2 CINP STXBP4
COX11 ZBTB4 RARS1 POLR2A ZC3H12A ADIPOR2 ACER3 MRPS24 FBL RAB11A STAT1 GNPAT DGKH FSAF1 UACA RBMX NKX3-1 AKAP1 ZBED8 TUBA4B TUBA4A SENP5 ATF3 AKR1B1 ZDHHC16
EXOSC1 GSTP1 URGCP UBE2D4 RC3H2 BBS2 CRLF3 PRDX3 DUS1L PTCD3 POLR1A YWHAG CALU STK38 NIPSNAP2 CDR2L PSKH1 MAP2K4 XPA BAIAP2 NUFIP2 NDUFB1 CPSF2 COP1 HTRA2
RELL2 HDAC3 BECN1 TNPO1 TLNRD1 C2orf69 NANS SMIM12 RAB2A PRKCA PATL1 CCDC88A RNASEH1 AGK DSCC1 MTMR10 KHDRBS3 SLC24A1 INTS14 POLG2 CBFB NANOS1 KRT7 IDH2 DGAT1
ZCWPW1 MEPCE MALSU1 TAX1BP3 EMC6 UGCG RPL7 RDH10 IDH3B ASB13 ABHD16A COQ10A BORCS5 GLG1 DCPS HASPIN CALM2 RPS3 CCDC43 CCDC137 PRMT2IP ATP1B3 PPM1B ZNF800 ZNG1F
ZNG1C PHLDA1 SOX13 CIMIP6 AGL PIP4K2A FBXO22 STK11IP PARPBP NUP37 STMP1 COXFA4 LRPAP1 IGF2R ZNF784 RPAP2 GLMN ZBTB39 PRKRA PJVK ARHGEF11 LRCH3 PDHX APIP RGS2
TATDN2 EIF1 DDX19A ZKSCAN2 NOB1 COTL1 ATXN1L IQCH AAGAB RUFY1 MYH7B MACIR GSS GARIN5A EMC10 DDIT4 PBLD HNRNPH3 TSTD3P TRMT61B APPBP2 CRIM1 NAE1 NUDT4 SERTAD2
PHLDA2 GALNT11 TMEM138 NAXE CYB561A3 DYNC1H1 APMAP MTX2 DYNLL1 STRN4 FKRP HAP1 KHDC4 PYURF PIGY HERC3 WDFY1 NRBF2 FAM149B1 ECD CRYBG3 CYB5R4 PSMA4 MELK MARCHF6
SLC38A12 NAT9 LGMN UNK RPP21 CPD NT5DC3 HEXA TSPAN17 NUP188 HHEX DOLK RRP7A NAV2 CDKN3 ADSS2 KLF6 GEMIN8 GCH1 DCAF8 BLOC1S2 H2AX NUDCD2 NR0B1 HMMR
FAM43A EEF2 MOCS2 E4F1 DNAJA1 APTX ILKAP DPY19L4 TKT SNAI1 GCLC SDHC MRPL10 LRRC46 GLRX2 ELAC1 UTP4 SNF8 PRDX1 DERPC CHTF8 CCNG1 ADIPOR1 MARS2 RHBDD1
MSX1 COPB1 QSER1 INTS10 IMPDH1 FER ULK2 PSMF1 FBXO34 DUSP11 STIP1 NUDT15 STK4 R3HCC1 ICE2 UBC TVP23B NUDT19 SP2 VCPKMT SLC35H1 CCT4 PTPDC1 TMEM183A UBXN2A
LRPPRC CSGALNACT2 ASAH1 DIMT1 GFPT1 EIF4G2 CFAP20DC AHR TAF6 ESYT2 CNPY4 TXNDC15 KLHL8 DRG1 PITPNA CDC42SE2 RANBP6 MKLN1 SMC5 SUMF2 SOCS3 KLHL21 JUND ETHE1 SCAF4
MTHFS LAMTOR1 UEVLD UBTD2 WIPI2 RPL6 PTPN11 DTWD2 HPS1 RASSF4 ID2 CHMP7 AK3 SLC8B1 DUSP5 DCTN1 ANKRD39 LATS1 FANCD2 PRPF39 ZNF507 GUK1 PIP4P2 XTBD1 SMIM10L1
PRH1-TAS2R14 PLD3 NSFL1C DGKZ C19orf47 PPP1R3C IKZF5 GCFC2 ACADSB CLASP2 RASA2 SLC39A14 PGAM5 C15orf61 HNRNPA2B1 CBX3 TMEM68 TGS1 ZNF621 POLR2J3 CCZ1B TUBG2 SAR1A TNFSF9 GRINA
URI1 CCDC61 BCAP29 ZFAND1 PRR19 PAFAH1B3 CHRNA5 S100A11 RPL27A CEP78 SPOPL APC ACLY C1orf74 PALLD MOSMO FAM177A1 NMNAT1 LZIC RNF103-CHMP3 RMND5A NUP160 SLC61A1 SNRPB GLTPD2
ATXN7L2 SCAMP2 HSPA1L HSPA1A ERLEC1 ASB3 FASTKD4 COQ2 ATRN STYXL1 NEDD1 SEC13 TRA2A SUPT5H ABTB2 RBM28 TACO1 DDX1 MYC YWHAQ PLD2 SARAF NOP2 SNRNP25 POLR3K
PTPMT1 CELF1 TIMELESS SKA3 MRPL57 ITGAV DYRK2 ASCC1 ANAPC16 TOP3B TIMM22 C12orf57 LRRC57 HAUS2 WDR45B HERPUD1 ATP23 USP42 TEX30 PCYOX1 MKS1 ATP1B1 ZDHHC21 SMYD4 RPA1
DUS4L-BCAP29 DUS4L COG5 ITSN2 PROSER2 PEDS1-UBE2V1 PEDS1 PCNA ZDHHC12 TGFBI PMS1 ORMDL1 ZNF428 RPL3 CEBPG TRNT1 TBL2 HAUS5 TNIP2 ZNF106 TLK2 MVD NSRP1 RPS16 MIOS
ZBTB38 TIGD3 CDC42EP3 FCF1 AREL1 FERMT1 NQO2 PPP1R2 NUP93 PPP1R3D HIGD2B FAM217B BBS4 ADCY9 RC3H1 NPTXR CCNY OAZ2 TIGD6 HMGXB3 DPH5 RGS10 RPL36AL PPP5D1P MGAT2
CALM3 RPL5 GTF3C6 GPR107 RMDN2 PKM OAZ3 MRPL9 MAPK8 RRN3 GSK3A HNRNPLL DUSP1 USP8 TRIM68 RASSF10 PRAG1 ADSL WSB1 SLC3A2 ZDHHC7 DTD2 PGAP2 HNRNPH1 NPAS4
FOS PGBD2 IGFBP4 CNTLN EIF2AK3 WDR33 UBE2F FTCDNL1 TSR3 PON2 GNPTG APH1B SUCO NUP133 MAPK1IP1L CYTH3 SLC37A3 SESN2 TEX14 RAD51C RTN4 C19orf48P ACVR1B CLCN7 ETNK1
TUBG1 TUBD1 RPS6KB1 RETREG3 BMS1 CASC3 PNPT1 FPGS OSR2 ALDH9A1 RPAIN NUP88 ATRIP KCTD5 VPS37A NMT2 CNOT7 CLASRP CRK FTH1 PSMC5 PGS1 HSF1 FTSJ3 BOP1

Factor: CRTC2 (CREB regulated transcription coactivator 2)
